GAD Gene-Disease Associations
Organism: Homo sapiens
Source: Harmonizome
Gene-disease associations curated from genetic association studies

## arthritis (juvenile idiopathic)
disease cluster belonging to disease group immune (Genetic Association Database)
Genes: HLA-DRB1, VTCN1

## ige response
disease cluster belonging to disease group immune (Genetic Association Database)
Genes: HLA-DQB1, HLA-DRB1

## hypertension, renal; kidney failure, chronic
disease cluster belonging to disease group unknown (Genetic Association Database)
Genes: CHGA

## brain lesions or calcifications
disease cluster belonging to disease group neurological (Genetic Association Database)
Genes: TOR1A

## hypertriglyceridemia; pancreatitis; recurrence
disease cluster belonging to disease group metabolic (Genetic Association Database)
Genes: APOE

## anemia, sickle cell; ischemia; recurrence; respiratory tract infections
disease cluster belonging to disease group infection (Genetic Association Database)
Genes: MBL2

## breast neoplasms; colorectal neoplasms; lung neoplasms; mammary neoplasms; neoplasm of lung
disease cluster belonging to disease group cancer (Genetic Association Database)
Genes: MDM2

## brain ischemia; coronary disease; stroke
disease cluster belonging to disease group cardiovascular (Genetic Association Database)
Genes: PTGS2

## c-reactive protein; kawasaki disease
disease cluster belonging to disease group immune (Genetic Association Database)
Genes: PAFAH1B1

## cornelia de lange syndrome; de lange syndrome
disease cluster belonging to disease group unknown (Genetic Association Database)
Genes: NIPBL, SMC1A, SMC3

## coronary artery disease; hyperlipidemia, familial combined; metabolic syndrome x; mixed hyperlipidemia
disease cluster belonging to disease group metabolic (Genetic Association Database)
Genes: USF1

## communicable diseases;
Genes: CD14, MBL2

## metabolic diseases
Genes: MTTP, PTS

## cardiovascular diseases; myocardial infarction
disease cluster belonging to disease group cardiovascular (Genetic Association Database)
Genes: ACE, CETP

## abortion, spontaneous; premature birth
disease cluster belonging to disease group reproduction (Genetic Association Database)
Genes: IL1RN

## tachycardia, ventricular
Genes: ADRB1, ADRB2, GNB3

## brain neoplasms; lung neoplasms; melanoma; neoplasm metastasis; neoplasm of lung ; skin neoplasms
disease cluster belonging to disease group cancer (Genetic Association Database)
Genes: IDH1, IDH2

## carcinoma, squamous cell; conjunctival neoplasms; hiv infections; squamous cell carcinoma; [x]human immunodeficiency virus disease
disease cluster belonging to disease group cancer (Genetic Association Database)
Genes: TP53

## sanhoff disease; tay-sachs disease
disease cluster belonging to disease group other (Genetic Association Database)
Genes: HEXA

## cervical intraepithelial neoplasia; cervical neoplasm; uterine cervical neoplasms
disease cluster belonging to disease group cancer (Genetic Association Database)
Genes: CYP1A1, FAS, GSTM1, GSTT1, TP53, XRCC1

## blood and blood forming organ disorders
disease cluster belonging to disease group hematological (Genetic Association Database)
Genes: ADD2, CYP2C9, HBB, NOS3

## carotid wall thickening
disease cluster belonging to disease group cardiovascular (Genetic Association Database)
Genes: ACE

## lung diseases; mycobacterium avium-intracellulare infection
disease cluster belonging to disease group infection (Genetic Association Database)
Genes: HLA-B, HLA-DRB1, MICA, SLC11A1

## carcinoma; lung neoplasms
disease cluster belonging to disease group cancer (Genetic Association Database)
Genes: EGFR

## aneuploidy; gastrointestinal stromal tumors
disease cluster belonging to disease group unknown (Genetic Association Database)
Genes: KIT, PDGFRA

## angiotensin-converting enzyme inhibitor-related cough
disease cluster belonging to disease group other (Genetic Association Database)
Genes: ACE

## streptococcal infections
Genes: IL6

## diabetes mellitus type ii; diabetes mellitus, type 2; endometrial neoplasms; obesity
disease cluster belonging to disease group metabolic (Genetic Association Database)
Genes: FTO, HHEX

## colitis, ulcerative; irritable bowel syndrome
disease cluster belonging to disease group immune (Genetic Association Database)
Genes: ADRA2A

## adenocarcinoma; cervical neoplasm; papillomavirus infections; uterine cervical neoplasms
disease cluster belonging to disease group cancer (Genetic Association Database)
Genes: CDKN1A, TP53

